Gene set: RPL36A
Species: Homo sapiens
Database: Harmonizome dataset Pathway Commons Protein-Protein Interactions
Description: ribosomal protein L36a. Cytoplasmic ribosomes, organelles that catalyze protein synthesis, consist of a small 40S subunit and a large 60S subunit. Together these subunits are composed of 4 RNA species and approximately 80 structurally distinct proteins. This gene encodes a ribosomal protein that is a component of the 60S subunit. The protein, which shares sequence similarity with yeast ribosomal protein L44, belongs to the L44E (L36AE) family of ribosomal proteins. Although this gene has been referred to as ribosomal protein L44 (RPL44), its official name is ribosomal protein L36a (RPL36A). This gene and the human gene officially named ribosomal protein L36a-like (RPL36AL) encode nearly identical proteins; however, they are distinct genes. As is typical for genes encoding ribosomal proteins, there are multiple processed pseudogenes of this gene dispersed through the genome. Naturally occurring read-through transcription occurs between this locus and the heterogeneous nuclear ribonucleoprotein H2 (H') gene. [provided by RefSeq, Jan 2011] (NCBI Entrez Gene Database, 6173)
Link: http://www.ncbi.nlm.nih.gov/gene/6173
Set type: interacting protein
Association: protein-protein associations from low-throughput or high-throughput protein-protein interaction data
Measurement: association by data aggregation

Genes (872):
PTCD3 POLR2B KPNA2 RPL38 HPSE KHSRP PRKRA RPS15A POLR2C SF3A2 ZFP91 SPCS1 H2BC3 USP39 HNRNPH3 KCTD12 HNRNPL RPA3 TOP1 TF MCCC1 POLR1G RARS1 HNRNPA0 DLD
RPL37 HNRNPUL1 DPY30 EEF1A1P5 NOLC1 H2BC13 LSM6 SSBP1 CTCF POP1 H2BC12L MTDH BANF1 HADHA CALD1 PUS7L TSLIG3A NUSAP1 H2AC14 CIRBP MRPS35 SEPTIN7 KPNB1 AP2A1 CSTF1
NPLOC4 EPPK1 DUS3L POLR2A SNRNP200 RPL21 CELF2 STK4 SEC11C MARK3 ASCC2 TFRC RDX S100A7 SRRT MRPS28 RPL3 RPL31 SMARCC1 PSPC1 POLR3D SRPK2 ADD1 ACTN1 SYNE1
CMAS RBBP4 G3BP1 RPL29 GNB2 POLRMT HACD3 RPN1 NUMA1 H1-0 FMR1 LSM14A NSUN2 SF3B2 MRPS14 RPL8 CCDC59 SEPTIN9 HNRNPA1 SAV1 POF1B RPL32 MIDEAS POLR3A TMPO
MRPL11 RPS28 EIF3L SPCS3 PATL1 SUPT5H ACTR2 AIFM1 DRG1 LACTB SAFB2 RPP38 EWSR1 TECR ATP5F1C DHX15 PEG3 SDAD1 RRP12 UBTF ACTR3 SCAF11 HSPA1L DDX42 CCAR1
RECQL RPS21 EIF2AK2 SRPRB NUDT16 ADD3 H3C15 GNL3 SUB1 RPL23A EFTUD2 EIF4B AP2M1 H2BC11 TAF1 NUCLEOLIN ATP5F1D SGPL1 POLR1A UBC ZCCHC8 EMD LSM1 H3C2 BUD23
ACLY CDC5L RFC4 ASPH MRPS23 PABPC1 HADHB CSTF3 TMEM109 MOGS SRRM1 MAP1S PRPF6 LARP4B HSPA7 POTEF DDX5 TOE1 GTF2I HDAC6 CPSF7 LIN28B PRP4K PGAM5 NELFE
RPS27 ATP5F1B CHERP LARP1B PNO1 ZNF512B SART1 NSRP1 EIF1AX TRIM29 DECR1 DDX47 MATR3 RPS17 RPL23 XPA SLC1A3 TRIM28 PTBP1 IK GTF2E2 EIF3F RPL10A RUVBL1 CPT1A
EIF3A SUPT16H HEXIM2 H2BC9 MPO RPS29 NOP14 TUFM SPCS2 LARP4 GOLGA2 DDX56 EIF3B PPIA S100A8 RPS4Y2 NONO MAGEB2 TUBA1A FASTKD2 RPA1 YTHDF3 H2BC18 KCNAB1 ACTB
HMGA1 RPS8 PLK1 NAA38 SPATS2L ATAD3A H2AC12 U2AF1 PSIP1 YBX3 MGME1 MRPS7 SCYL2 RAMAC HNRNPM TCF3 CKAP5 OGDH RPL36 TIAL1 RPLP2 RPL24 NUDT21 TRIP12 EXOSC2
EIF3G LUC7L RPL11 DBN1 HNRNPH2 HNRNPA3 MTHFD1L CPSF1 PNN TMEM214 RPL17 DHX8 RBMX RPL7A RPL26L1 RPL13A RPL27A EIF2B4 EEF1E1 DDX28 GEMIN5 HEXIM1 ARHGEF2 RPL5 FARP1
MARK2 IGF2BP3 HMGB1 CAMK2G H2BC1 EXOSC4 POLR3B GAPDH DR1 MRPS9 SERBP1 BYSL U2SURP GFAP FLNB RPS2 DDX27 MED1 TRMT61B SF3B5 FN1 NAT10 H2BC15 ELAVL1 ASF1B
H3-3A DNAJB11 TOP2B SNRPA SYNCRIP PUS1 PNKP CDC42 FBL FUBP3 SND1 RASAL3 DAZAP1 DDX3X SNRPD2 SRSF1 TIA1 PRMT1 SRPK1 FUBP1 PRPF8 ADAR DBR1 ALYREF RBM28
RPL27 PABPC4 RBM39 LSM4 H2AC25 MAP4 H2AX ACTC1 DIS3 DDX18 RPS19 LUC7L3 H2BC26 STAU1 XRCC1 DDX54 LLGL2 KHDRBS1 AHNAK IGF2BP1 FIP1L1 H2AC7 EXOSC10 HMGB2 NUFIP2
DDB2 TRIM25 JUP SEC61B CHTF18 COL17A1 SERPINB4 SYCP2 XAB2 POLB EXOSC5 POLR2I GNB4 DARS1 PTCD1 CPSF2 H1-4 RPS7 SRSF5 AQR LARP1 TUBB6 ZCCHC3 SF3A3 SRSF3
EIF3I UBA52 RBM42 H1-1 DDX17 H2BC17 YTHDF2 TSN CCDC88C EIF3D XRCC6 PDF DTYMK H2BC12 TDRD5 POTEE RPL7 DDX46 RPS18 CPSF3 DARS2 DEK RPS9 HSP90AB1 SF3B4
MTREX PRPF19 NARS1 CGGBP1 ISY1 YWHAQ INTS1 GRSF1 MYO6 PRRC2C NOP9 EMG1 ESR1 RPL28 HNRNPC KARS1 HNRNPDL TCOF1 GRPEL1 SRSF6 DCXR IQGAP1 NOP58 HSPA1B RPA2
DRAP1 NCCRP1 TFB2M HSPA8 RPL13 SFN FLNA DDX23 DDX3Y NUP153 HNRNPA2B1 TXN LUC7L2 TFAM H2BC21 RBM10 UPF1 DHX30 ATIC ACTG2 XRN2 MYH14 ILF3 DDX6 RTCA
DDX50 SRSF11 SLC25A5 AIMP2 RFC3 SHOC2 RPL14 DDX21 PPP1R10 BRI3BP PAN2 POLG2 POLR3C ATP5F1A POLDIP3 SPTAN1 RTRAF ATP5PB RSL1D1 MYL6 RFC2 SUPT4H1 TPM3 CHD3 ARRB1
ATP9A RARS2 MICU2 XRCC5 HNRNPH1 RBM15 SEC16A HDAC2 ARSB EXOSC1 MYO1C MICU1 EIF4G1 NFATC2IP KIFC1 H2BC5 H2AC20 RPS14 RPS13 RPS5 PEG10 SLC25A3 H2BC7 PHB2 H2AC4
EHHADH DKC1 MOV10 RPL12 BUD31 RBM27 MRPS18C HNRNPD ASCC3 AKAP8 THRAP3 HSPA5 HNRNPK POLR2H RBM14 TFPI RPL35 SEC31B POP5 ILF2 LSM14B DDX1 C19orf53 LSM2 SNRPA1
FAU MRPS12 TRMT61A GLYR1 H1-10 CAPRIN1 WDR6 TSLIG2 POLG H1-2 GSN RPLP1 SOX15 DHX16 RFC1 SMU1 CRYBG1 RAVER1 DDX55 EIF3K RPS24 DIS3L2 RBM26 LYZ HNRNPU
TRMT112 PES1 PUF60 PNPLA6 TOX4 CCDC86 RPL4 MCM4 ZC2HC1A ENO1 RPL34 DYNC2H1 PKP3 CSTF2 LRRK2 RPL37A MARCKS MARCKSL1 GNB1 PPP1CA LDHA ZRANB2 CENPV EEF1A1 PRKDC
HKDC1 IRS4 IARS1 KIF2A COBLL1 CKAP4 MRPS11 UHRF1 PCCA PABPN1 NOP2 TRMT2A RPN2 POLD2 GTPBP4 RPS6 TDP1 NARS2 PSTPIP1 RUVBL2 RPL10 LYAR USP7 RPS12 H2AC6
MSH2 SRRM2 MCM3 EPB41L2 LRPPRC RPS11 MRPS18B SSB RPS4X EIF2S1 SNRPD3 RPS25 EIF3C HNRNPLL HSPA9 RPP30 PRPF31 PARP2 EIF3H TUBB TUBA1C DAP3 MRM1 SF3B1 RPS26
NELFB MSH6 ZNF787 FXR1 RBM4 G3BP2 PELP1 SF3B3 MRPL40 LIN7C RPL35A TPI1 EIF4H SREK1 CNBP S100A10 DNAH2 PCCB MRPS31 RNASEH1 PATZ1 NMT1 STK3 MPHOSPH10 CKB
ERH AP2B1 USP10 YWHAE ZC3HAV1 GTPBP10 TRA2B POLD3 LUZP2 PRPF4 NPM1 PCMT1 RPL36AL HDAC1 ACTA2 H2BC14 H2AC19 LSM7 ATP5PO EIF3M LSM12 DHX9 SNRPB2 PLEC MYBBP1A
DLST VPS13D PUS7 YBX1 PLOD3 MRPS34 WDR18 CHD4 LGALS7B ASF1A TCP1 PAIP1 CAPZB DDB1 GUF1 RPS23 TARDBP MYL6B CTNND1 SRSF7 YARS2 IFI16 RNMT COLGALT1 POLR2D
EXOSC6 UBB CFAP410 POLR2E RPL15 RPL6 RPL18 TSLIG3B LIG3 PPIL4 IGF2BP2 CAVIN1 RPL13AP3 H2AJ ALKBH5 PPIG SNRNP70 RPL19 RBBP7 NOP53 EPRS1 CLTC CWF19L2 MYO1B TP53
SRSF4 SF3A1 ERI1 EIF2S3 RPL26 EML4 SFPQ PARP1 MTHFD1 EPB41 EIF3E STRAP HDLBP SATB1 HMGB3 FUS ZC3H4 NOB1 THEM6 HNRNPUL2 RPS15 MPG EP400 RPSA EIF4A1
RPS3 NOP16 SRSF9 RPS3A H2AC13 CMYA5 APOBEC3C LRRC59 ALKBH7 CELF1 LSM3 RRP1B H1-5 MKI67 API5 CHCHD1 EPB41L5 BCLAF1 PECR A1CF H4C6 POLD1 UTP3 RPS20 U2AF2
H1-3 HSD17B10 POLR1C PRPF3 LAD1 FTSJ3 GAR1 MYH9 CWF19L1 LSG1 NXF1 SEC11A KCNAB2 HTATSF1 PBXIP1 PRRC2A NOP56 MCM5 MRPL48 HNRNPR SRP9 LDHB SEPTIN2 RPS16 TBL2
RBM19 MRPS2 SNRPD1 CPSF6 HNRNPF TRMT6 FEN1 QARS EPB41L1 SMARCAL1 TOP2A WDR36 FAM120A MRPL16 AUH RPLP0 PHF3 EXOSC7 THYN1 ZNF346 SHMT2 RPL18A DNAJC9 ANXA2 H3-4
RPS10 ATXN2L SPTBN1 HSPD1 METTL17 MCCC2 MRPS27 GVINP1 SRP14 MARS1 SYMPK MAPKAPK2 GNL2 RBM12 NOA1 PCBP2 AIMP1 SRSF2 PCBP1 EIF4G3 RPL30 RPL22 UNC45A TAF15 SLIRP
PTBP3 EIF2S2 HSD17B4 HNRNPA1L2 FGFBP1 RFC5 GTF2B RANBP2 RTCB CSDE1 C1QBP TPM4 MSH3 HNRNPAB ZC3H15 EXOSC9 LARS1 DECR2 RBM3 CSNK1A1 UBAP2L RBM22
